negative regulation of eosinophil degranulation
Canis lupus familiaris, Gene Ontology annotations

Any process that stops, prevents, or reduces the rate of eosinophil degranulation.

Identifier: GO:0043310
Synonyms: down regulation of eosinophil degranulation; down-regulation of eosinophil degranulation; downregulation of eosinophil degranulation; negative regulation of eosinophil granule exocytosis
Parent terms: is a negative regulation of myeloid leukocyte mediated immunity; is a negative regulation of leukocyte degranulation; is a regulation of eosinophil degranulation; is a negative regulation of immune response
Regulates: negatively regulates eosinophil degranulation
Aspect: biological process
Evidence codes: IEA electronic annotation

Genes annotated directly (1):
- CCR2 (C-C motif chemokine receptor 2): involved in, IEA
